# CORL47

Organism: Homo sapiens
Source: Harmonizome dataset DepMap CRISPR Gene Dependency
Set type: cell line
Association: gene-cell line associations by sensitivity of cell line to gene knockdown
Measurement: relative cell proliferation

Small Cell Lung Cancer cell line (Cancer Dependency Map)

Genes (634):
CNMD, NUGGC, SERPINA6, CHRM3, FGL1, ANKK1, FAXC, SCOC, PDLIM2, CFP, MYH8, ACTC1, FAM89A, KRT20, KIAA1217, MGP, IAH1, PROX2, SAPCD2, ZNF134, COL4A1, HS6ST3, NINJ1, BCO2, LRBA,
HDAC6, CCDC39, STK32A, TNFRSF9, VGF, PCDHB10, TCL1B, EFR3B, ABHD1, TIPE3, RARB, BPIFA1, KCNH2, TREX1, HLA-G, IL24, SNRPN, SPTBN5, SEMG2, NPC1L1, EPHA2, SEPTIN3, DEFB135, PACSIN2, IBSP,
ADH7, IZUMO1, ADAT1, PAX1, ZNF667, YY2, MTAP, BDKRB2, THYN1, USH2A, VPREB3, ZNF660, ROR2, SERPINB10, SLC26A8, TMEM125, ZC2HC1A, HECW1, AMPD3, ADAM7, BBX, TRIM41, DACT2, MMD2, MYF6,
TMEM101, SDSL, GJA4, PTPRCAP, ADI1, SCNN1G, C11orf71, WDR17, USP49, FEV, GCNA, CELF4, GPR155, ADAD1, RIN3, IL5RA, NIPAL1, GPR143, PTH2R, GPR68, FUT5, METRN, SIK1, C19orf73, HABP4,
UCP2, OR52H1, TSTD1, APOL6, FBN1, ZNF19, CAMKK1, ERC1, DCAF6, KATNAL2, HHAT, TET2, CLDN10, BTN3A1, TMEM38B, ZNF17, IFFO1, TMC8, LYPD2, CNTROB, STPG1, SH3TC1, CDH17, IFI6, WIPF3,
ZNF540, ZMYND12, IGF1, NIBAN3, OIT3, MAGOHB, E2F2, SPMIP3, DIXDC1, MARCKSL1, TNFSF15, RTL1, IGSF9B, CCDC116, PAG1, PODNL1, PROM1, FBLN2, TRPV1, SHPRH, CTNNBIP1, PLEKHA7, SPACA7, PRKACB, STAB2,
KLHL26, MFN1, ANXA2R, NLGN3, TTC39A, CD93, KHDRBS2, ZNF860, ERMN, ASCL1, SLC24A5, WDR88, CNDP1, CHGA, CHST15, NDRG2, KRT32, FREM3, KBTBD2, SLC25A39, DUS4L, DUS3L, GAP43, RNF26, SLC17A1,
IKBIP, CCNE2, CAGE1, MKNK2, KRTAP10-8, ANKRD1, MMP24, SULT6B1, MAP3K20, MIP, CPT1B, GALNT10, SOX2, PCDHGA7, CSRNP1, FOXD3, IQCF2, PLD1, TAF1L, DNAJC10, METTL25, PRM2, SLC26A9, BAZ2A, GREB1,
FHL1, CCDC28B, LYSET, KLHL36, NUDT9, TTC21B, CDKL5, CD209, H1-8, HOGA1, POGLUT3, ODAD1, KIF19, ARMCX3, ZNF415, ARL6IP5, MRTFA, CD3D, GNB3, GRIK1, GALNT7, PRKX, SETD3, IGSF22, SFR1,
ZFYVE21, MT3, TRIM68, ARRB1, RGCC, MERTK, RAB4B, DAPK2, APOOL, OR5AS1, EPHX1, IPCEF1, AJM1, ZBTB8A, PIP5K1C, FAM177B, STX1A, MAPRE2, CLEC3A, LDLRAD4, RGS12, NXNL1, ETFRF1, CPS1, GGA3,
GSTCD, FOXG1, LILRB2, ZNF41, NR4A2, C19orf47, ZNF775, HOXC9, SHPK, FIZ1, TRIM62, OPN1LW, HPSE2, PTGS1, GPR50, H1-3, CHST6, HPS1, IGFBPL1, TLE5, IGSF1, NOCT, CTXN2, ENG, KCNG3,
EDC3, FOXA2, DNAJC5G, OR52D1, CHSY1, HLA-A, CLTB, RABL6, JAKMIP3, RAB22A, DEFB134, RNF151, BCO1, KMT2C, TK2, GNAQ, SEC24A, TSPO2, COL4A6, KIR3DL1, CLCNKA, PURG, MOK, CALM3, FLNA,
BDKRB1, GAPT, CRIPT, CARTPT, MEA1, MINPP1, ARHGEF38, MANEA, ADAM15, KRT35, STYXL1, SEMA3F, ZPBP, MON1B, RASL12, ZNF414, FBN3, HSD11B2, TPD52L2, SLC46A2, UGGT2, PLAC8, SIX1, CDC42EP1, PRKCD,
ASAP2, BRD1, TPP2, TRIM31, CLSTN1, RNF152, ARL4A, JMJD7, PCDHGC3, OR7E24, MMP8, MAP1B, DHX58, FMO2, MPHOSPH9, SIGLEC15, GPLD1, PDGFRL, TEKT2, CEMP1, SHISAL1, ATRNL1, ESYT1, ZNF619, ADGRE2,
PRDX4, GPR146, FRMD5, NAT2, PPFIA1, TMEM196, GASK1B, PLCB2, SPINK6, EPOR, TBX1, PRLHR, PHAF1, ACOX3, ZDHHC7, AP3D1, CYP46A1, OLIG2, PBOV1, CABP4, PWWP3B, RTBDN, FUNDC1, HOMER3, SMCHD1,
IL36R, INPP5F, SLC12A3, TGFA, MMP2, H4C3, HSD11B1, MPP1, SMPDL3A, ZNF625, PAQR8, ARFGEF1, ZNF83, LZTS1, PLPPR5, UCHL1, DENND1A, CLDN6, ZNF208, TEX14, C5, TCTN2, ALDH16A1, GLB1L, ZNF397,
CDCA7L, DCT, SLC37A2, NMS, ADGRB2, SMARCC2, SLC25A29, PECR, PHLDB3, RGMA, TSSC4, IRGC, GUCY1A2, SHC2, ARF3, STMN1, IPO4, TLR7, TNFRSF14, ABCA10, SLIT1, GPR137, CA4, TEX12, MLEC,
CNR2, GALNT15, CNTN6, OR5B17, FAM24B, GNG10, TMEM97, OR8A1, NRCAM, GPR157, CFAP44, PRSS57, TMEM245, FAM181A, CCDC106, FXYD2, RERGL, DVL1, VASN, TAS2R4, ACMSD, CHRNA1, FSD1L, ANKRD12, CD96,
ZNF449, ZNG1A, LRRN4, CEP162, TMEM169, FAM185A, MEIOC, LRP1, KLF8, ZNF93, RIDA, SLIT2, TRIM65, ANKRD13A, CLGN, GUCY2D, HOXB2, ADAMTSL2, SNX25, UBLCP1, NAPRT, TC2N, MBP, ZNF821, GOLGA6D,
RAB4A, RSRC2, R3HDM4, GNRH2, UQCC6, FAM124A, ZFP2, SPATA16, SLCO2A1, PIK3C2A, AREG, EYA3, JAKMIP2, ATCAY, CCDC33, GPR87, GJB7, B3GALNT1, BRWD1, KLHDC9, REEP3, ANKRD33B, QTGAL, UTRN, SLC35D2,
PPHLN1, MTFP1, PHF21A, KPTN, OR52K1, IFFO2, MB21D2, GPR17, ZFYVE9, ENAH, PAXX, NACAD, GPM6B, RHOXF1, EFCC1, PNMA8B, MLH3, TMEM71, BCHE, ME1, RIMS2, APBA2, MSC, CNOT10, SLC38A11,
CST7, DIPK2B, MT1A, CARD9, SETD7, NID2, RHOC, ACTR3B, MYT1L, ICA1, UNC45B, CNDP2, LIME1, NCDN, CLCN7, MCTP1, THPO, TRAPPC9, REV3L, ALDH6A1, PROCA1, PPARA, DAAM2, HES3, ZKSCAN3,
ICAM4, TEX29, PLCB4, GRIA2, TRMO, H2AC8, DDX53, TCL1A, AGAP2, GRXCR2, BOLL, SLC28A2, CCBE1, DIPK1C, SPSB4, OR2B2, SERPINA11, FAM20A, RFC1, CBY1, CYP3A43, COG2, SLC45A3, GPRC5D, RHEX,
TNFRSF8, GRP, CCDC50, MX2, SLC39A12, GSDMC, OLFML2B, CDCP1, MTTP, SLC26A1, KLF13, NHERF4, KRTAP21-2, CXCL10, KANSL1L, SLC16A9, KLHL24, SPATS1, HAVCR2, CIROZ, KLKB1, MIB1, LRRC30, KRTCAP3, FKBP5,
OR10H2, CCDC97, THOP1, STXBP5, PANK3, BCKDHB, WFDC9, HOXA11, CUZD1, MAGEA4, FGD6, NTM, ZDBF2, OR10A7, FHIP1B, PDC, GPR18, PTBP3, SULT1C2, PNPLA5, SMDT1, WDR54, SMAD6, NTSR2, RASGRF1,
OR10C1, LZTS3, VSIG2, TM4SF18, TEF, RADX, DTNBP1, IL40, CDC20B

Link: https://depmap.org/portal/cell_line/ACH-000695
